# MYOD1_myocyte_mm9_2

Organism: Mus musculus (genes given as human orthologs)
Source: Harmonizome dataset ENCODE Transcription Factor Binding Site Profiles
Set type: transcription factor binding site profile
Association: gene-transcription factor binding site profile associations by binding of transcription factor near transcription start site of gene in cell line
Measurement: transcription factor DNA-binding by ChIP-seq

Genes (2323):
ALCAM, PLXNA1, DOK1, CDK8, ZFP3, YPEL3, ZRANB3, SKOR1, SF1, ALG3, AP1M1, ART5, TRPC2, JAG1, NAMPT, UBE3A, EIF3I, CRIP2, PATL1, ZNF598, CYGB, GPBP1, IP6K3, PPP3CA, STX7,
AMIGO1, ADAM15, SH3BP2, RYR1, ANP32A, TRIM33, DNAL1, CCDC25, RASGRP2, UBE2D1, AFTPH, RO60, UROS, RSF1, UTP14C, RAB2B, ANGPT1, ZNF282, CAPZA1, COG4, DENND1B, LGALS12, ATP13A3, AP5B1, ALPL,
APBB2, VWA1, AUP1, ARF1, KLF5, PICK1, KPNA3, DBI, KREMEN2, GNE, PGS1, IPO4, RNF185, GDF11, ING3, ABHD6, GRIN1, HECTD3, ZC3H3, AKNA, DNAJC14, PLXNA2, CATSPER2, GFI1, SLC2A4,
MYH3, TTC27, XRCC1, TXLNA, WDR41, ZNF354B, ENDOD1, FOXQ1, FMNL3, IGSF11, TAF6L, NRCAM, GADD45A, NSMAF, ATP5MC2, DEMA1, NOL3, CLDN5, AGPAT5, SCRN1, ZNF516, ECE2, PSMD6, ADCY8, GSE1,
ISLR2, DPCD, XPA, SOCS6, TNC, ACAD10, LNX2, EXOSC9, SEMA4D, HSPB7, NABP1, BICD1, GNAI1, FNTB, FZD9, LEFTY1, MAPRE3, TRPV3, KRT80, APC, HGFAC, TEPSIN, SEC24A, TAFAZZIN, NUDT16,
TUBA1C, AKAP13, WDR76, GPX4, SPP1, RNF39, CTDSP2, PLCL2, PTPN21, RNF139, RAD51AP1, EVI2B, LIPT2, ZNF251, HSD11B2, CXXC1, ZNF605, DRC12, AKR1B10, LGR5, MRI1, FGF7, SYT12, COQ9, YBX3,
ESCO1, GADD45G, ARV1, FOS, OSBPL2, BID, SCX, RUFY1, SERPINE1, SNAI3, THSD7A, BCAR3, CCDC148, TXN, LETM1, ILKAP, ACTA2, EIF3C, IKZF1, MIR191, CCDC88A, ELMO3, DDIT4, RHOBTB1, SMAP2,
SLC17A4, SERTAD4, YRDC, OSBPL5, ZDHHC8, PGPEP1L, NRTN, MYDGF, TBC1D1, C11orf91, LINS1, LMOD1, CABLES1, TTYH2, FBXL15, TRIM55, WWP1, DPH5, EPHB3, GRHL3, CD151, P2RX4, HMGA1, IL21R, DNAJB1,
FUT2, ANXA4, PKHD1, ITGA3, PDGFC, KLF13, WDR13, UCP2, VPREB1, KDM6B, PAXIP1, RHOD, OPTC, UBQLN4, ZNF496, TXNDC5, CEP68, SFXN5, HTRA1, ZNF367, TRIM27, ABHD13, SOWAHC, SGCB, ST3GAL5,
BRICD5, SLC11A2, PRLR, DUSP4, DDAH2, MITD1, TIGAR, IRF1, CHRD, CEP63, DMXL1, HSPB2, SNX5, BST2, CIAPIN1, INF2, TTLL7, EMID1, ADAMTS17, CHORDC1, CALY, KIZ, UBE2J1, GTPBP2, ABCB6,
CDK9, NCOA1, REPIN1, PCLO, PLXNB3, RELA, KRT8, C11orf86, TUBA1B, DORIP1, NBAS, AIF1L, B3GNT7, ACSL1, TMEM120B, DENND10, PCMT1, SFT2D2, PLEKHF2, GDPD1, EMP3, CD164, DBNDD2, ANKRD2, TGIF2,
DBNDD1, KIAA0408, DNAJB5, STYXL2, TFG, RALB, PCYOX1L, KIAA0513, PDK4, SEMA4C, MTERF4, TRIQK, KRTAP4-8, FKBP3, MIR148A, BRAT1, MTFR1, CRADD, MTRES1, ZCCHC24, SLC29A1, EXOC4, SLC37A2, EYA3, SLC25A39,
POLI, AMZ2, MAP4, SFR1, EHD1, USP12, CAPN7, ASB7, SH3BGR, DISP2, HCRTR1, ARRB2, DCPS, LRRN1, ZNF106, ATXN1, CDK5R2, KLRB1, NPAT, CDH13, PSTPIP1, DUOX2, WTAP, MIDN, MSH6,
TAPBP, BSG, C16orf54, TRAF1, WFS1, SERINC2, NGLY1, MAML1, SNTB1, MFSD11, NOL7, MSLN, CLEC2D, TNPO1, ACO1, MASTL, MAGED1, SYNJ2, DMAC2L, CBLB, STX4, CYREN, HERC3, ACAP2, BCAS2,
N4BP2, PUS10, ARHGDIB, PKP2, SRP9, ARHGDIG, TMEM147, HMGN2, LOXL3, SIAH2, TSC22D2, TEAD4, MIDEAS, CSRNP1, SAP30, NPEPL1, FAM193B, NDRG1, SPRED2, TRAPPC3, SYT17, POLD4, SKIL, UFM1, EPHA2,
JPH1, WWOX, PNRC2, PSD, AVPR1A, EXOC3L1, LAMA2, NAA50, SSBP4, OST4, CHCHD3, TMEM170B, OLA1, PHF1, CDPF1, NAA16, PGM2L1, ICAM4, STX12, PACS2, SYTL1, SBK2, AKAP9, TRAF3IP2, RIC8A,
MORN5, RPS6KA2, GALE, MIEF1, SYNC, NUDT3, PPIB, PTPA, ELL2, RBM45, BAALC, TIAM1, AHSA2P, YPEL4, ARSJ, PLPP7, SNX3, SNN, ZMIZ1, MEF2A, MCAM, MIR206, CREBBP, GATA2, PRUNE1,
PBX2, PRDX3, IGF1R, MIR2861, PIM3, SCRIB, NXN, S100A2, TNK2, ADSL, UBE2G2, PSMG4, RPUSD4, MIR22, MIR762, ECPAS, PIGZ, SSC5D, EGLN3, RIMOC1, RIMBP3, SLC38A12, CD2AP, TRIO, PGAM5,
KIAA0319L, TIMP2, DENND3, MMD, CARD19, SPATA6, PPFIA4, SPG21, MIR190A, RMND1, PRSS33, EFCAB8, ASAH1, C2CD5, EHBP1L1, PIERCE2, NEK8, CITED2, ENKUR, SAPCD2, SLC25A18, NID2, BCL2L11, STAM2, SLC16A12,
CDK20, NFKBIL1, C11orf68, TMEM198B, MLYCD, CELF1, H6PD, MIR27A, POFUT1, DCLRE1A, PSMD4, ARGLU1, ARF3, GSPT1, DEDD2, VPS18, UCHL5, DUSP1, CAPZA2, BTBD10, BACH2, HABP4, ISG20, PFN1, R3HDM1,
ADI1, THRSP, POP4, WNT9A, EIF4EBP1, TANGO2, MICAL2, VANGL2, LIMD2, YY1, PMEPA1, ACOT11, USP31, PRPF19, PPP6R1, INSIG1, FGF9, CRABP2, PRC1, LRRC26, SPIRE2, PTGIR, TSPAN4, TELO2, CDRT4,
FEM1B, ALDH3A1, GALK1, MYADML2, KAT14, UGDH, CNTROB, ADD1, QPCT, PREP, ETF1, TNNI2, DCPH1, ALMS1, MYOD1, ZFP36, DCAF13, PRMT1, BECN1, ENY2, IPPK, WDTC1, ZFAT, FAM167B, VPS37A,
GATA3, NCOA5, PBRM1, MANF, PTK2, SLC25A32, TRIM25, MAN1C1, PIK3CB, FARS2, POU4F1, NES, NAA25, PLEKHA7, DUSP28, SAMTOR, MIR425, ADAM8, GZF1, DOCK10, MPHOSPH6, PEX13, GRK4, DMP1, FILIP1,
GAPDH, FBXL22, BIN3, STON2, SUSD3, AR, OCEL1, N4BP3, KLHL40, RUNX1, C15orf62, NSMCE1, STARD13, POLR3G, RMC1, RAMP1, COPS6, LATS2, SCRT1, PKNOX2, ASCL5, TMEM135, TLK1, CDK2AP2, SH2B1,
TMEM250, YWHAB, SLC22A23, LPIN1, TTC7B, SMIM11, GRIK5, HMOX1, COQ10B, TRIM37, CHST11, GIGYF2, PPP1R18, DUSP5, P2RX6, EGR1, B3GNT9, ABHD8, ERCC1, AP5M1, HAS2, TCF25, NCEH1, TSPYL4, NIBAN2,
CIROZ, UTS2R, SERPINA6, NR2F6, VAMP1, P2RX1, HERPUD2, SLC68A1, NOL4, MAP1B, TOR1AIP1, PRPF40B, CLPTM1L, MAFA, IGFBP2, ZNF319, AKAP11, DENND2B, PIP4K2A, ZNF526, MRO, PKN1, VPS51, TMEM200A, CEBPB,
MKS1, WNT10B, UBA3, TTN, FAHD1, SLC25A10, MACIR, STK17B, TUSC1, CEP131, RHNO1, SRPK3, CPEB3, HEXD, RFX7, ARL6IP5, MCTP1, RHOU, FITM1, FAM111A, C1QTNF3, CCNG2, SSPN, SMIM7, MYOM3,
ARFGEF1, ABCA2, TMEM119, MAEA, ACTC1, ATP2B1, BIN2, AGTRAP, VARS1, FERRY3, SRL, EMP1, SPOP, UCP3, DNAJC7, IRF2BP1, SYNRG, PACRG, NBEAL2, RASSF7, AKT2, DRC10, PDE1A, UNC45B, SEC16B,
TTC13, DNLZ, HSF4, LSP1, SMIM20, JSRP1, PMPCA, SERPINF1, MTMR4, H2AZ2, NR1D1, ELMOD2, RFXAP, PPP1R9B, MDM2, ZBTB18, PROB1, MAN2A1, ACTN3, ARHGAP39, LPIN2, C6orf89, CUEDC1, C2orf76, UGP2,
RCOR1, CCDC166, DYRK2, STMN4, DNASE1L3, LZTR1, PLEKHA1, HNRNPL, NOB1, ATP6V1G2, MIR339, MIR675, LMOD2, TOR1AIP2, MERTK, ZHX2, WIPI1, MFSD12, TSC22D4, RDH5, BEX1, RGS2, INPPL1, FZD1, DOK7,
ARFIP1, GOT1, NACA, TUBB4B, TUBB3, GATM, EML1, VWC2, PIGM, RGMA, PARM1, CDC42SE2, ATP6V0D1, FABP5, TMEM38A, SAMD4A, TPM2, TKFC, NPTX1, TARS3, KCNJ2, UGGT1, FKBP2, ITPKC, OSBPL3,
MPP4, IGFBP6, LRP5, FRK, COMMD5, PLEKHB1, HTRA2, TBX15, RUBCN, IDO1, RXRG, TNNI1, AP1G1, PLIN4, OSTM1, ERCC4, PHKA1, SQSTM1, ZNHIT2, FCHSD2, MRPL38, MRPL1, IQSEC1, SETD1A, VCPIP1,
DAND5, COQ10A, KAT6A, CXCR4, PRMT6, RNF8, NSG2, RP9, ADORA2B, TTC9, TALDO1, GAK, CTBP1, DNAJB14, LTB4R2, PLA2R1, PLXNB1, JTB, STRN3, IRAK1BP1, HOXC9, GPT2, AHDC1, FUT1, RBM39,
CASTOR2, TMBIM4, TMUB1, TTC7A, UBE2V1, NPEPPS, TRIAP1, UBE3D, ELOVL5, CDKL2, UBTD2, CORO7, USF2, USP53, LEF1, PDPN, NHLRC2, TXLNB, INSR, ARL5A, ANKHD1, ENOPH1, HCFC2, STON1, SEMA6D,
CHRNA1, CNNM4, ZFP91, SORCS2, DRAP1, SIKE1, SHPRH, IQCB1, CSTF1, MON2, TMEM42, ADAMTS1, RNF13, PDIA5, ABHD1, AURKA, CGNL1, GSS, MTUS1, RASGEF1A, SPIRE1, NAPEPLD, CKAP2, COXFA4L2, CHRNB1,
THBS1, PMP22, CPED1, MYLK2, ADAMTSL2, CRTC1, AIP, GOLGA7, MSMO1, RAB6A, MIR760, GLIS2, MYPN, IL17C, TSLIG3A, ROGDI, SMIM5, DUSP23, IL40, CYB5R3, SSNA1, RAPGEF3, TBX19, OXSM, MGME1,
FAM241A, ARHGEF2, TNNC1, TTC32, MYMK, SLC4A2, TOP6BL, LRCH4, IRF2BPL, OTOA, BACH1, THAP6, RAF1, PRORP, TBC1D8, TENM4, NUPR2, ATP11B, SNORA2B, SURF6, CFAP52, SLC25A24, GLRB, TMEM87B, CMPK1,
C10orf105, DUOXA2, LSM2, SUCLA2, YPEL5, FGF21, NTAN1, CD9, ATP10D, KLF10, CALCOCO1, GPAM, DHRS1, NAA60, ADGRG3, JAM2, F8A1, SLC30A1, LRRC47, CPSF6, ID1, SMIM13, KLHL31, POPDC2, ASCC2,
CLPSL2, PLSCR2, OXSR1, TPMT, LTB, CWC25, GCNT4, ASB2, CTRB1, RFX4, YWHAE, CPAP, AGBL3, PYCARD, DUSP13B, CORO6, LGALS1, SEMA6B, FN3K, TCEAL7, CARNMT1, NRBP2, SMYD1, COQ8B, LRRC20,
NUDT15, LOC100652824, SH2D3C, CGREF1, NUDT19, PTN, RPS19, CPA4, AP4S1, EPOR, DNM2, ZCCHC14, DBN1, COL6A2, BACC1, CRYAB, TMEM175, SOX11, VGLL3, DHCR24, ANKRD23, NAA15, FBN1, PIP4K2C, PRPF8,
EMC9, TACC3, TMCC3, TRIT1, SRSF2, ESYT1, TSPAN32, ACTMAP, HSF2, PLD6, LRRN4, TXNRD1, UBE2F, ATP6V1C1, SLC35A2, DDB1, PPARD, PPP1R10, TIGD3, CLSTN3, ADAMTS7, THAP11, GSTP1, HTR2B, SOAT1,
ANGPTL2, PRELID3A, RAP2B, TNFSF15, SPRY4, COIL, HSPB3, COMMD6, KRTAP10-7, MBD3, CDK2, KRTAP4-1, FKBP10, ZBED4, LMTK2, LAMTOR2, LGALS4, DVL1, MS4A18, CDC7, MC4R, SPTAN1, PKP4, SERPINB1, ABCB8,
TMOD3, SMOC2, ITGB1, DDOST, CDC25B, SPG11, TNNT1, FGF11, A4GALT, ITPR3, PPP6R2, GSDMD, CALM3, KIF26B, FDPS, PGLS, RND2, GLT8D2, CHPF, SMURF1, FPGS, CC2D1B, DACT3, DAG1, ADAMTS6,
HNRNPDL, VMA21, FGFR3, RCOR3, PAK1, PHF5A, SLC2A5, FGD4, RNU11, CCDC9B, NAA40, CABP1, NINJ1, NDST4, GADD45GIP1, LDLRAD3, ANKEF1, ARHGDIA, TMEM184B, SGSM2, PCYOX1, CFL1, CIRBP, NCBP2, CCDC134,
KIF19, ZNF398, LAYN, CDH15, RHOBTB2, MIR24-2, PRICKLE1, TRMT61B, PRSS23, ARHGEF4, CTHRC1, YAF2, HIF1A, ACSL3, TCF12, MLLT11, SCARB2, CLIP3, TOP3B, RPE, SENP7, FOXO6, GSTM5, RIN1, DPP3,
SNORD83B, CYP1B1, VASP, TAF3, PDLIM3, HES6, IER5L, HMBOX1, SLC12A2, KIF1B, FEM1C, THOP1, DYNLL1, AZIN1, ZNF474, SPSB2, CYP8B1, PHLDB3, NHERF1, THPO, SLC35A5, PRKAG3, RAB11FIP5, MRPL45, MAPK7,
NCKIPSD, HIVEP2, APBA1, MGAT4B, PLEKHA2, CALML4, SH3BP5, IRF3, GPR146, FOXJ3, ZNHIT6, USF1, PPP1R14B, WRNIP1, PNPLA8, BMP8A, IPO13, TUBB6, CMPK2, PELI2, MINDY1, CRH, TTF1, LMOD3, GADD45B,
SYNPO2, SH3GLB1, KIAA2013, FTL, CYSTM1, RALBP1, KAT2B, ATF4, FXR1, LTO1, MOSPD1, KIAA0232, SNAP47, DIPK2A, TFRC, UBL3, HRC, CCNL1, HAPLN4, ADRB2, TMPPE, GRB2, CMAS, TSEN54, ADSS2,
RNF121, PPAN, PADI4, NDST1, KANSL1L, ARHGAP28, TRIM54, SLC48A1, KRTAP1-3, ZC3H12C, ZBTB12, HYCC1, MFSD2A, RRP9, SYNGR2, EPB41L4A, RBM6, ERLIN2, ZC3H7A, NDUFS5, THAP1, RNF11, MAMDC2, DHX30, MYOZ2,
DNAJC1, SHISA4, TRHDE, MIR3960, GLB1, PET117, RBM20, KATNBL1, PLAGL2, ZMYND10, MYL11, MEIG1, TAS1R1, DES, MSTO1, MGLL, SEC14L2, SULT2B1, VAT1, WDR47, PRKACA, AMPD2, REM1, TSPAN18, PC,
HAGH, MAGI3, EIF4B, MYC, ITGB6, RB1, PADI6, TRABD, FAM110A, MRPL52, CDC42SE1, LMLN, RPRD2, WNT10A, SLTM, PTBP1, XBP1, ACO2, AAMDC, MAPT, GPR20, RTCA, PRR5, ACOT12, CNIH3,
C19orf67, SPARC, MAP3K10, SEC24D, ACTR3, SERPINB9, NFYC, ATG9B, CERT1, LRRC39, SNAI1, PDE6G, TMEM109, SLC35B4, ZBTB25, LOC100505841, CYP46A1, DENND4B, SGSM3, PEA15, MYOF, NARS2, IER2, ZNF707, RFC4,
SEMA3D, EHMT2, LIX1L, PTPN23, MRPS28, ZNF451, TMEM140, CAVIN3, KPNB1, ZNF91, LRRC30, SLC9A9, FSD2, PTGR2, TBC1D20, SIRAL1, MAN1A1, ZNF93, TMEM182, IL6, ANGPTL4, CEBPA, PEDS1, STAU1, TTC12,
SRGAP3, CARHSP1, TMEM185B, PABPN1, FOXM1, TAF4, P3H4, KCNH2, RNPS1, UBFD1, TOB2, LAMP1, BMF, CEP70, SART3, NEXN, TFB1M, ADSS1, INTS9, AGL, ARSB, ADO, MRPL48, RANBP2, SSX2IP,
FRMD6, DDHD1, TAC4, AJUBA, TM2D3, GLRX, MRPS17, CAMK2N2, COLGALT1, IFT22, DUSP3, CCNO, NUPR1, MCM2, GFRA1, TMEM210, PYGM, SCN4A, FYN, MTSS1, PTGDS, MMP15, SP2, PARP16, RCAN1,
GAS2, MNAT1, CARNS1, KRTAP9-3, SPNS2, PCDH19, SYDE2, RRP15, RGS13, MRC2, SIM2, WWTR1, CD276, ATM, ARHGEF37, NOTUM, STK25, IDH3A, SNRPD2, HOXA7, FBXO17, PXDN, ALG5, ACAT1, SRXN1,
CADM4, KLHL21, HS3ST3B1, IVNS1ABP, AKNAD1, SEPTIN7, FADD, ARID5A, SLC39A13, TUBB2B, METTL6, KRTAP5-1, CHRND, MTMR6, ZBTB1, PLD2, RASSF8, TNNC2, ZMAT3, TMEM131L, KDM2A, PDGFA, ENOX1, DYRK1B, OGN,
TRIM28, IFITM3, SUN1, DHODH, DHRS3, RBM34, ALPK3, SCAMP2, TOR3A, TMED4, TMEM231, XPNPEP2, OBSL1, TRAPPC1, KLF9, CCDC141, TPCN1, ETV4, LIMA1, STX8, TOR2A, AKAP10, SLC7A1, DALRD3, C5orf24,
SORT1, LTBP2, GM2A, TULP4, LOX, GIT1, FOSL1, DPYSL2, INSL6, FRMPD1, NPTXR, PRDM1, STAG1, RCCD1, SF3A3, KALRN, MTFR1L, NAB2, ARMCX6, HRCT1, NOL9, ARHGAP24, GALR3, SF3B3, PLK3,
GDF15, BLOC1S1, ZNF219, MYL12B, TRAM1, MYOG, SMYD4, AFAP1L2, POU3F1, CDK5RAP2, GNB5, ADGRL3, CDC42EP3, CCDC6, FANCM, BCAT2, ACOT7, MED27, D2HGDH, LARGE1, INTS1, LYRM4, MARCHF5, TMTC4, HMGN1,
CERS3, RHOJ, ECT2, TUBB2A, IL4R, EDEM2, RPS6KB2, HNRNPH3, ATE1, PTPRS, P2RX5, DNAAF5, MEF2C, TTK, DGAT1, GAMT, CLIC1, SMARCA5, SUSD6, AVPI1, ATP5ME, ARHGAP23, RPA1, SACK1H, CDK15,
VWA2, SREBF2, ATP1A2, CZIB, ANAPC13, PLA2G15, C1GALT1C1, TLE2, ERICH1, TEDC1, METTL26, TNFRSF1A, ATL1, MBLAC2, GAR1, EPCIP, TMEM191C, HID1, TPPP3, ALDH3B1, OTOP2, ANGPTL6, PNMA8B, STC2, LLPH,
WAPL, SRPK1, ASB5, ARL4C, TEAD2, SLC12A6, MTF1, DNMT3A, PINK1, PDE8A, LRRC17, KDM1B, ENPP4, HMGCR, GLRX3, TPH2, UBAP2, ITPRIP, ATP6V1G1, SNX25, MS4A10, SH2B2, ZFHX2, BCL7C, E2F2,
PSMD3, ARIH2, TNNT2, CACNA1S, C19orf25, DCAF5, GGA2, ZCCHC17, SEMA3C, DCAF6, KLHL8, TPM4, CLCN4, KRTAP9-9, TUBA4A, ACSL4, MPRIP, MARCHF8, PLA2G2E, KCNIP2, LDAF1, LURAP1L, CACNB1, EHD4, SULF1,
CHD4, PGAM2, POLG, PKD2L2, USP28, TMEM9, THNSL1, EPHB2, BOK, E2F3, COL7A1, ALDH3B2, GPX7, CHRNG, HECTD1, MUS81, CACFD1, GGCX, LRRFIP1, PDE1C, NEAT1, RAB44, NOP14, ARMC6, CAAP1,
MAF, COL8A1, TRUB1, PITX3, CHST15, HOXC10, ISCU, QRFP, PDZRN3, DSTYK, ENTR1, MIR210, SFSWAP, SYPL1, NUDCD1, MICAL1, PYCR1, RABGGTA, MILR1, MAPRE1, KLK11, CSRP1, LTBR, NRBP1, SLC38A9,
NDUFAF8, ARL14EPL, JOSD2, SPRYD4, MARCHF2, VPS33A, ISL1, VSIR, OSBPL9, PICALM, SNORD45C, YTHDF3, PDLIM2, CKM, ZMYM4, CCDC50, VASH2, ORAI1, ZHX3, KBTBD12, ANKRD1, HEY1, CD7, ARMCX2, RPP38,
USB1, MYBPC1, RCOR2, BCAR1, ARC, KMT2E, GPR107, TOMM40L, GALNS, VPS13C, MRPL34, MIR491, TCN2, CHCHD10, PRAG1, MIR671, UAP1L1, CDK11B, ITGA4, KCTD7, FECH, PBX3, SDC4, SUGP2, RAB5B,
INKA2, SNX30, SMARCD3, KIF1A, RAPSN, GPC1, PALM, POLR1H, NIBAN3, WNT1, MRPL44, RPP25, TNNT3, USO1, CASKIN2, PSIP1, ACTA1, CAV3, ATG4C, MPC2, MARS2, MRM1, PDGFB, RBPJ, PHYHD1,
TLE5, EXOSC8, HDIP1, TACC1, HES1, LZTS2, WASHC1, TRIM72, ARHGAP17, DNAL4, ATG13, TSR1, UQCRFS1, BET1L, ARMCX1, AGAP3, LRATD1, BLNK, TRIM62, AKR1B1, USP20, TLE4, PRKN, TWSG1, FAM13B,
PALMD, DYNC1LI1, PKM, NME1, CPQ, STAC3, NHLRC4, AMMECR1L, ASPN, LRRC10B, GATC, BPI, FAM20A, ZBTB48, CAND2, MED9, KRTAP4-7, ARB2A, PURA, TMC8, IFT38, ARVCF, HM13, TXN2, TMEM234,
TUBD1, RYR3, TENT5C, CDKL5, SOX9, JMJD4, PADI3, MUSK, ERLN, PPP2R3C, PLCB4, CD82, POLR2L, ATG16L2, MAP7D1, ABCG2, KLF4, IDH2, ZNF593, GALNT18, PBXIP1, DVL3, RGS14, GUSB, FAM222A,
MARK4, ASB10, TRIM39, PITPNM1, STUB1, DYNLT4, HSPA12A, COBL, TBPL1, RUNDC3A, GPR176, PKIA, CATSPERG, ARHGEF40, PTTG1IP, ATP2A1, OGFOD3, TARBP2, MEGF10, FANK1, CHID1, MAP3K1, TMEM40, USP43, HSPB1,
BMP2K, AP3M2, RASSF3, TRPM4, ABI1, ASF1B, PSAT1, LRTM2, ATXN2, FAM171A2, ATP6V1A, ZNF397, ASB16, TFAP4, JUP, MYADM, LIG4, SZRD1, QPCTL, RIPOR1, ZFP1, DCLRE1C, KLHL27, CMIP, LRRC4C,
MORC4, CHD3, ATP9B, LRBA, PKD1, AFDN, BORCS6, CDK5, TMEM168, ACP4, HECTD4, TRERF1, SEC14L1, CYB5B, BLTP1, DNAAF1, ANO6, LRRC8B, PLD1, SIGLEC15, ARFGEF2, PPP1R12B, CDT1, SPRY2, SH2B3,
OTUD1, RBM24, TPD52, SAMD8, RPS6KB1, CLCNKA, SLF2, CDC34, HARBI1, TGIF1, RHOF, C16orf90, ZMYM2, COX8BP, BCL7A, POLK, LRRC8C, TLCD1, MAP1LC3B, RPL35, NUMBL, ENO3, LIMK1, SNAI2, ZNF761,
NR2C1, RAB3D, MBD2, CLIC4, OSBPL8, C1orf74, CTIF, SPATA32, MMAA, NKAIN1, DST, PAXX, DDR1, NWD1, FBL, ANO10, LSM4, LSM14A, NAPA, RAB22A, SYNGR1, TMEM126B, WBP2, ARL4A, PMEL,
KIAA0930, ERBB3, PDIA3, GALNT2, TMCO6, VAC14, NBL1, EGR2, MOB4, DGAT2, CD109, BIN1, LMBR1L, MIGA2, UPF1, COMMD2, MOB3C, LNPEP, ARHGEF9, CHCHD1, FOXN1, MIR22HG, BTBD19, ACTN4, PARD3,
BTBD17, MEF2D, MFAP1, LMCD1, NEIL1, CAPN1, SLC17A7, ABRACL, MIR34A, TRAPPC2L, RRAGD, CRAT, EIF3E, SH2D4A, ATF7IP, PURB, SH3BGRL3, ENAH, POLR1D, YWHAH, GAA, TPI1, CPA1, ENHO, GCDH,
ZBTB2, CFAP58, NDUFA8, ST3GAL1, C9orf78, PPP1R14D, TYSND1, LMAN2, KLHL41, TRIB1, SHISA2, H3-3B, TET3, FAM20C, TMEM52B, SPG7, UROD, HSPA4L, SHOX2, FOXS1, LRRC8D, CMBL, R3HDML, ARRDC1, CCDC126,
KRAS, FBXL14, FUNDC2, KMT2C, POU2AF3, PTOV1, PINLYP, MYOM2, CNN2, AZI2, PTPN3, L2HGDH, GSTM1, NAT9, KIF16B, NOP9, RAMP2, EARS2, FIGNL1, POLR1HASP, HJV, SEMA6A, DHX33, KRTAP1-5, ITPRID2,
MYSM1, GPD1L, ERICH6, SNRNP40, NCDN, AKT1, PTK7, COG7, APBB1, PER1, G0S2, ZNF667, ELOVL1, C1GALT1, FNDC5, CBR3, ZC3H14, EVI2A, ZBTB34, TMEM123, OTUD4, AKTIP, TP53INP1, SCN5A, KRTAP16-1,
EID1, INHA, TRMT44, KMT2B, ZNG1A, TSPAN33, PCOLCE, WWC2, TEF, ST6GALNAC4, KIFC3, TOX4, CCDC162P, UBE2D3, SMIM1, E2F4, PVALB, MAP1S, ASIC4, WDR18, RNASEK, ABTB2, MRGPRF, GOLPH3L, MIR1224,
E2F1, TMEM106B, BET1, TFEB, FBP2, APOBEC2, FHL1, KCNJ11, TONSL, YME1L1, STXBP5, PTGFRN, CGRRF1, LYRM9, PDLIM4, PALM2AKAP2, CEP72, BTG2, CADM1, ATP6V0B, GFRA4, COXFA4, THRA, BCCIP, POLL,
PAG1, PTPN4, SYT3, HIGD1C, DNASE1L1, CLU, SNX12, PRKCB, NARF, SOBP, ALG6, PRKAR1A, SCGB1C1, MAMSTR, ST7L, SOD1, SYNPO, ISCA1, GNAT2, TMEM91, NAPB, CAST, BCL2L12, KY, DDAH1,
KLHL22, MUSTN1, EIF5B, HS3ST3A1, MATN2, SLC25A28, COX7A2L, TMCC2, TRIM16, PALD1, PPP4R2, RNPEPL1, ABLIM2, MRPL30, BMPR1A, FTH1, CD47, SYNE3, CLCN3, IQCC, IRS1, KCNK4, ZFPM1, ANXA9, HSDL1,
B3GALT4, RSAD2, EAF1, C12orf42, SUPT5H, NSFL1C, SRSF4, IFI27L1, ZDHHC21, GAS1, FASN, TSLIG2, NRON, MEDAG, ARX, TJAP1, ODC1, IMPDH1, SLC35E2A, KRTAP1-4, TGFBRAP1, CTXN3, PALM3, RPUSD2, ZEB1,
EXOC5, SEPTIN10, GOT2, LRRC73, ORC5, MACF1, BCOR, MYL6B, SERBP1, ANXA6, GHRL, USP21, LMO4, NCAM1, CTF1, ADGRE5, RPS6KA4, IGFBP7, FBXO28, TMC6, FOXF2, FAM53A, PADI2, GNL3, KCNK13,
PHF20, UBE2G1, DHX32, PIEZO1, NKAIN2, SCIMP, TBL2, DRC11, CACNG1, TMEM129, DMPK, HMGB1, LYNX1, MEGF8, TRIM2, TMEM165, TANC1, CCN4, METTL22, MAP3K12, GALNT6, TP53INP2, LBH, GRAMD1A, CFAP97D1,
LRIG2, HAPSTR1, TNIP2, PRDM5, MTSS2, ART1, MAP4K5, MUM1, STAT5A, ZNFX1, JOSD1, SMAD3, MYBPH, HDAC11, PPARGC1B, MACROD1, NDUFAF3, SNRPA, GPR132, CASZ1, SLC31A2, BCL6B, TMEM134, MRGPRE, ZNF655,
HSP90AB1, ATG3, DMRT3, SSBP2, ENTPD4, IGFN1, STK40, CAVIN2, FOXN2, DNAJB12, ZNF280C, WHRN, SYNPO2L, XIRP1, CRCT1, MTNR1A, BIRC5, EEF2K, TNFRSF11B, ANAPC2, VBP1, ZC3H12A, PLCXD2, ANTXR2, NOTCH1,
CCPG1, PSPN, CDC14A, VPS45, PCIF1, ARHGAP22, MYO10, WDFY3, DPH7, PAICS, BHLHE40, NECTIN2, MSS51, RGS11, TGFBR2, SMIM14, PPAT, PARP3, ZNF780A, TXNDC9, POLM, STIM2, METTL21A, EZR, GNG4,
SNX8, AK3, EXOC6, RABGGTB, MFNG, NFIL3, KIF13B, CD63, NOTCH2, RNF187, ERCC3, RHBDD1, NNT, OMP, DTNA, BHLHE41, CHUK, NEURL1, VEZF1, TMOD1, NLRC3, BRAP, F2
